GO term: phosphoglucosamine mutase activity
Species: Pseudomonas aeruginosa PAO1
Database: Gene Ontology annotations
Description: Catalysis of the reaction: alpha-D-glucosamine 1-phosphate = D-glucosamine 6-phosphate.
Identifier: GO:0008966
Parent terms: is a intramolecular phosphotransferase activity
Aspect: molecular function
Evidence codes: IBA biological aspect of ancestor; IDA direct assay; IEA electronic annotation

Genes annotated directly (1):
- glmM (phosphoglucosamine mutase): enables, IDA PMID:10913078; IEA; IBA
